translational initiation
Danio rerio, ZFIN single-gene phenotypes, by affected structure or process

The process preceding formation of the peptide bond between the first two amino acids of a protein. This includes the formation of a complex of the ribosome, mRNA or circRNA, and an initiation complex that contains the first aminoacyl-tRNA.

Identifier: GO:0006413
Synonyms: translation initiation
Parent terms: is a metabolic process; part of translation
Aspect: biological process

Genes whose perturbation gives this phenotype (1):
- ybx1 (Y box binding protein 1): (premature) ybx1<sa42/+> ZDB-PUB-130919-1
